# microRNA

Organism: Homo sapiens
Source: Enrichr library Enrichr Users Contributed Lists 2020
Set type: gene lists contributed by users
Resource: https://maayanlab.cloud/Enrichr

Genes (10):
- BUB3 (BUB3 mitotic checkpoint protein)
- CCT7 (chaperonin containing TCP1 subunit 7)
- HDAC2 (histone deacetylase 2)
- HNRNPH1 (heterogeneous nuclear ribonucleoprotein H1)
- POLR2B (RNA polymerase II subunit B)
- PPP2CA (protein phosphatase 2 catalytic subunit alpha)
- PSMA4 (proteasome 20S subunit alpha 4)
- PSMC6 (proteasome 26S subunit, ATPase 6)
- PTEN (phosphatase and tensin homolog)
- UBE3A (ubiquitin protein ligase E3A)
